positive regulation of constitutive secretory pathway
Mus musculus, Gene Ontology annotations

Any process that activates or increases the frequency, rate or extent of constitutive secretory pathway.

Identifier: GO:1903435
Synonyms: up regulation of constitutive secretory pathway; up-regulation of constitutive secretory pathway; upregulation of constitutive secretory pathway
Parent terms: is a positive regulation of exocytosis; is a regulation of constitutive secretory pathway
Regulates: positively regulates constitutive secretory pathway
Aspect: biological process
Evidence codes: IEA electronic annotation; ISO sequence orthology

Genes annotated directly (1):
- Rab27a (RAB27A, member RAS oncogene family): involved in, IEA; ISO
